Organism: Homo sapiens
Source: Rat Genome Database Pathway Ontology annotations
Evidence codes: IEA electronic annotation

Genes annotated directly: IEA from KEGG (164):
PPP1R15A, SAR1B, SEC61A2, DDIT3, PREB, HSPH1, P4HB, EIF2AK3, HSPA5, MAPK9, PRKCSH, UBE2D3, HSP90B1, TXNDC5, DERL3, UBE2E3, MARCHF6, SEC61B, SEC24A, MAPK10, ERN1, SEC61A1, DDOST, UBQLN3, PRKN,
VCP, UBE2D1, MAP3K5, YOD1, RAD23A, BCAP31, UBE4B, TRAF2, BAX, RPN2, UBQLN1, EIF2AK2, WFS1, UBE2E2, MAN1A1, PDIA4, HYOU1, CUL1, MAN1A2, EDEM3, RNF5, SEC31B, DNAJB1, NGLY1, CAPN2,
UBQLNL, SEC24C, MAN1B1, ERO1B, ERO1A, DNAJB2, FBXO2, SEC31A, RAD23B, NFE2L2, HSPA1A, RBX1, PDIA6, UBXN6, MOGS, ERP29, HSPA4L, HSP90AA1, EIF2AK4, XBP1, UGGT1, MBTPS2, SEL1L, BAG1, UBE2G1,
SEC62, SIL1, LMAN1, UBQLN2, BAK1, LMAN1L, SEC23A, UBE2E1, DNAJC3, CANX, SEC23B, CKAP4, BAG2, SEC13, EDEM2, STT3A, BCL2, STT3B, SSR1, EIF2AK1, SEC63, CRYAA, RPN1, DNAJC5, HSPA6,
UBE2G2, EDEM1, CALR, SSR2, NSFL1C, CRYAB, ATF6B, UBQLN4, MAP2K7, HERPUD1, GANAB, ERLEC1, NPLOC4, SEC61G, PDIA3, UBE2J1, DNAJA1, ATF6, DNAJB11, UFD1, HSPA2, TUSC3, SEC24B, PLAA, HSPA1L,
OS9, ATF4, SSR4, LMAN2, MAN1C1, ATXN3, HSPA8, DNAJC5B, CAPN1, MAPK8, SSR3, DNAJC5G, DERL1, SKP1, SVIP, HSP90AB1, EIF2S1, DNAJB12, SYVN1, HSPA1B, UBE2J2, HSPBP1, ATXN3L, DNAJA2, SAR1A,
RRBP1, MBTPS1, DNAJC1, UBE2D4, AMFR, FBXO6, TRAM1, SEC24D, DERL2, UGGT2, UBE2D2, DAD1, DNAJC10, STUB1

Pathway: Endoplasmic Reticulum-associated degradation pathway
In the endoplasmic reticulum, correctly-folded proteins are targeted for further export whereas misfolded proteins are retained and targeted for degradation.
Identifier: PW:0000638
Parent terms: is a protein degradation pathway; part of protein secretory pathway
